morphology
Homo sapiens, Harmonizome dataset Phosphosite Textmining Biological Term Annotations

Set type: biological term
Association: protein-biological term associations by occurrence of biological term in abstracts of publications describing phosphosite on protein
Measurement: association by text-mining

Genes (150):
- AAK1 (AP2 associated kinase 1)
- ABI1 (abl interactor 1)
- ABL1 (ABL proto-oncogene 1, non-receptor tyrosine kinase)
- ACACB (acetyl-CoA carboxylase beta)
- ACTN1 (actinin alpha 1)
- ACTN4 (actinin alpha 4)
- ADD1 (adducin 1)
- ADD2 (adducin 2)
- AKAP13 (A-kinase anchoring protein 13)
- AKT1 (AKT serine/threonine kinase 1)
- ARHGEF2 (Rho/Rac guanine nucleotide exchange factor 2)
- BAG3 (BAG cochaperone 3)
- BAIAP2 (BAR/IMD domain containing adaptor protein 2)
- BASP1 (brain abundant membrane attached signal protein 1)
- BCAR1 (BCAR1 scaffold protein, Cas family member)
- CAMK2A (calcium/calmodulin dependent protein kinase II alpha)
- CAPZA1 (capping actin protein of muscle Z-line subunit alpha 1)
- CAVIN1 (caveolae associated protein 1)
- CDCP1 (CUB domain containing protein 1)
- CDK2 (cyclin dependent kinase 2)
- CDX2 (caudal type homeobox 2)
- CFL1 (cofilin 1)
- CORO1C (coronin 1C)
- CPEB1 (cytoplasmic polyadenylation element binding protein 1)
- CREB1 (cAMP responsive element binding protein 1)
- CRMP1 (collapsin response mediator protein 1)
- CSF1R (colony stimulating factor 1 receptor)
- CSF3R (colony stimulating factor 3 receptor)
- CTNND1 (catenin delta 1)
- CTTN (cortactin)
- CYTH1 (cytohesin 1)
- DAB1 (DAB adaptor protein 1)
- DCX (doublecortin)
- DGAT1 (diacylglycerol O-acyltransferase 1)
- DNM1L (dynamin 1L)
- DRD2 (dopamine receptor D2)
- EGFR (epidermal growth factor receptor)
- ENOSF1 (enolase superfamily member 1)
- ERBB2 (erb-b2 receptor tyrosine kinase 2)
- ERMN (ermin)
- EZR (ezrin)
- FCGR2A (Fc gamma receptor IIa)
- FLNA (filamin A)
- FMR1 (fragile X messenger ribonucleoprotein 1)
- FOSL1 (FOS like 1, AP-1 transcription factor subunit)
- FOXO1 (forkhead box O1)
- FSCN1 (fascin actin-bundling protein 1)
- GAB1 (GRB2 associated binding protein 1)
- GAP43 (growth associated protein 43)
- GRIA1 (glutamate ionotropic receptor AMPA type subunit 1)
- GSK3A (glycogen synthase kinase 3 alpha)
- GSK3B (glycogen synthase kinase 3 beta)
- HSPB6 (heat shock protein family B (small) member 6)
- ITGB1 (integrin subunit beta 1)
- JUN (Jun proto-oncogene, AP-1 transcription factor subunit)
- KCNK2 (potassium two pore domain channel subfamily K member 2)
- KRT8 (keratin 8)
- LDLRAP1 (low density lipoprotein receptor adaptor protein 1)
- LIMK1 (LIM domain kinase 1)
- LIMK2 (LIM domain kinase 2)
- LRATD1 (LRAT domain containing 1)
- MAP1B (microtubule associated protein 1B)
- MAP2 (microtubule associated protein 2)
- MAP2K1 (mitogen-activated protein kinase kinase 1)
- MAPK1 (mitogen-activated protein kinase 1)
- MAPK3 (mitogen-activated protein kinase 3)
- MAPK7 (mitogen-activated protein kinase 7)
- MAPK8 (mitogen-activated protein kinase 8)
- MAPT (microtubule associated protein tau)
- MDM2 (MDM2 proto-oncogene)
- MFN2 (mitofusin 2)
- MPL (MPL proto-oncogene, thrombopoietin receptor)
- MPZL1 (myelin protein zero like 1)
- MSN (moesin)
- MTOR (mechanistic target of rapamycin kinase)
- MYH14 (myosin heavy chain 14)
- MYH9 (myosin heavy chain 9)
- MYL12B (myosin light chain 12B)
- MYL9 (myosin light chain 9)
- NANOG (Nanog homeobox)
- NEK3 (NIMA related kinase 3)
- NEK9 (NIMA related kinase 9)
- NEUROG2 (neurogenin 2)
- NF2 (NF2, moesin-ezrin-radixin like (MERLIN) tumor suppressor)
- NHERF1 (NHERF family PDZ scaffold protein 1)
- NPHS1 (NPHS1 adhesion molecule, nephrin)
- ODF1 (outer dense fiber of sperm tails 1)
- PAG1 (phosphoprotein membrane anchor with glycosphingolipid microdomains 1)
- PAK1 (p21 (RAC1) activated kinase 1)
- PAK2 (p21 (RAC1) activated kinase 2)
- PAK4 (p21 (RAC1) activated kinase 4)
- PANX2 (pannexin 2)
- PARD6A (par-6 family cell polarity regulator alpha)
- PARL (presenilin associated rhomboid like)
- PDPK1 (3-phosphoinositide dependent protein kinase 1)
- PEAK1 (pseudopodium enriched atypical kinase 1)
- PI4KB (phosphatidylinositol 4-kinase beta)
- PIK3R1 (phosphoinositide-3-kinase regulatory subunit 1)
- PKD2 (polycystin 2, transient receptor potential cation channel)
- PLK2 (polo like kinase 2)
- PLN (phospholamban)
- PLSCR3 (phospholipid scramblase 3)
- PPP1R12A (protein phosphatase 1 regulatory subunit 12A)
- PPP1R1B (protein phosphatase 1 regulatory inhibitor subunit 1B)
- PPP1R9B (protein phosphatase 1 regulatory subunit 9B)
- PPP2CA (protein phosphatase 2 catalytic subunit alpha)
- PREX1 (phosphatidylinositol-3,4,5-trisphosphate dependent Rac exchange factor 1)
- PRKAA1 (protein kinase AMP-activated catalytic subunit alpha 1)
- PRKAA2 (protein kinase AMP-activated catalytic subunit alpha 2)
- PRKCG (protein kinase C gamma)
- PSMA2 (proteasome 20S subunit alpha 2)
- PTK2 (protein tyrosine kinase 2)
- PTPN11 (protein tyrosine phosphatase non-receptor type 11)
- PTPRB (protein tyrosine phosphatase receptor type B)
- PTPRH (protein tyrosine phosphatase receptor type H)
- PTPRO (protein tyrosine phosphatase receptor type O)
- PXN (paxillin)
- RAB11FIP5 (RAB11 family interacting protein 5)
- RAB3IP (RAB3A interacting protein)
- RDX (radixin)
- RET (ret proto-oncogene)
- RHO (rhodopsin)
- ROCK1 (Rho associated coiled-coil containing protein kinase 1)
- RPS6KA1 (ribosomal protein S6 kinase A1)
- RPS6KB1 (ribosomal protein S6 kinase B1)
- RUNX3 (RUNX family transcription factor 3)
- SIPA1L1 (signal induced proliferation associated 1 like 1)
- SLC12A3 (solute carrier family 12 member 3)
- SLC9A1 (solute carrier family 9 member A1)
- SMAD2 (SMAD family member 2)
- SMPD1 (sphingomyelin phosphodiesterase 1)
- SNAI1 (snail family transcriptional repressor 1)
- SNAP23 (synaptosome associated protein 23)
- SNCA (synuclein alpha)
- SOX9 (SRY-box transcription factor 9)
- SRC (SRC proto-oncogene, non-receptor tyrosine kinase)
- SSH1 (slingshot protein phosphatase 1)
- STAT3 (signal transducer and activator of transcription 3)
- STK38 (serine/threonine kinase 38)
- STK38L (serine/threonine kinase 38 like)
- STK39 (serine/threonine kinase 39)
- STK4 (serine/threonine kinase 4)
- STMN1 (stathmin 1)
- TAGLN (transgelin)
- TIAM1 (TIAM Rac1 associated GEF 1)
- TP53 (tumor protein p53)
- VASP (vasodilator stimulated phosphoprotein)
- VIL1 (villin 1)
- VIM (vimentin)
- WASF1 (WASP family member 1)
